GO term: L-histidine transmembrane import into vacuole
Species: Candidozyma auris
Database: Gene Ontology annotations
Description: The directed movement of L-histidine into the vacuole across the vacuolar membrane.
Identifier: GO:0090513
Parent terms: is a basic amino acid transmembrane import into vacuole; is a L-histidine transmembrane transport; is a L-histidine transport
Aspect: biological process
Evidence codes: IEA electronic annotation

Genes annotated directly (1):
- B9J08_001929: acts upstream of or within, IEA
